# foregut mesentery

Organism: Mus musculus
Source: Alliance of Genome Resources curated wild-type expression
Aspect: anatomical structure

Genes expressed here (1):
- Kit (Kit proto-oncogene receptor tyrosine kinase): (TS17, immunohistochemistry) PMID:7537375

Identifier: EMAPA:16710
Parent terms: part of foregut; part of gut mesentery
